Organism: Homo sapiens
Source: Enrichr
Each entry lists genes read from a pathway figure of a published paper.

ELF3, COP1, NES, PRR9, CLOCK (PMC7430825 F8)
TRB, SRY, SOX9, AMH, GATA4, SF1 (PMC7506080 F1)
MAVS, TBK1, STAT2, IRF3, IRF9, IRF7, TLR3 (PMC7150781 F3)
TGFB1, SMAD2, SMAD1, HGF, CCN2 (PMC6943215 F1)
IL1B, PC, PLIN1, PCX, G0S2, FAS (PMC7187988 F5)
NFAT5, STIM1, CASR, ORAI1, SGK1 (PMC8036595 F7)
GSK3B, PITPNM3, MAK, VCAM1, MTOR, CCL18 (PMC7663205 F2)
LDHA, OXCT1, MTOR, TKT, CUEDC2 (PMC7819563 F2)
TEC, SMAD2, SRC, FOXC2, CDH1 (PMC7853129 F6)
APP, GSK3B, CDK2, BAX, PIN1 (PMC7326806 F3)
APC, LSP1, MAK, TRAF3, NFKB1, NFKB2 (PMC7643212 F2)
SMO, SUFU, PTCH1, GLI2, GLI1, GLI3 (PMC5652964 F6)
ITGB6, LAMB1, MMP9, RECK, CCN2, HCN2, EPHB4 (PMC2063513 F6)
CCR2, ZEB1, CCL12, CCL2, POLL, MMP9, EGFR, POLI (PMC7541492 F2)
RCAN1, RCAN2, RCAN3, FHL2, CHP2, CHP1 (PMC4862578 F1)
MYD88, NLRP3, APOE, TLR4, LDLR, CXCL5 (PMC7397772 F1)
CYP17A1, POR, SRD5A2, CYP21A2, CYP21A1, SRD5A1, CYP19A1 (PMC7334537 F1)
TF, IL6, TRF, MAK, TNF, TFPI, C3 (PMC7136162 F2)
SMAD3, SMAD2, SMAD5, SMAD4, SMAD1 (PMC7730716 F2)
STAT1, STAT2, STAT3, JAK1, JAK2 (PMC5868586 F7)
GAL, APC, BAD, MPL, BAX, LPA (PMC5474285 F1)
GSK3B, PPARA, FGF21, AKT2, FYN (PMC6990917 F8)
AKT1, AKT2, PDK1, KRI1, SGK1 (PMC2974067 F1)
FDPS, RAP1A, KLHL27, RAC1, CDC42 (PMC5710670 F1)
PIGQ, PGAM1, WAS, PGK1, GAPDH-PS15, ALDOA, GAPDH, GPI (PMC7016889 F1)
ATP6AP1, UBB, PPA1, VDAC2, COX5B (PMC3591264 F6)
RAD51, UBE2D3, BCL2, LCN2, BAX, BRCA1, MTOR, EGFR (PMC6612049 F1)
SMAD4, STAT3, IL6R, HAMP, BMP6, JAK2 (PMC7585830 F5)
BECN1, MMP7, CDH1, HGF, SPNS2, S1PR1, TRAF2 (PMC6980368 F2)
LDHA, NAMPT, IDH2, CLPP, HIF1A, SIRT3, ATF4 (PMC8000754 F4)
MYD88, IRF1, GSK3B, IRF5, SYK, MAL, NLRP3, GIT2 (PMC7311766 F2)
MYD88, ABCA1, TRAF6, NLRP3, ABCG1, CD36 (PMC7415235 F2)
TEC, MYD88, SRC, STAT1, STAT3, IRAK4, TLR4 (PMC5828319 F2)
ROCK1, ITGA11, WASL, ITGB8, VAV2, USF1 (PMC4202148 F6)
GCLC, CAT, IL16, NOX4, TNF (PMC8026309 F6)
RASA1, SPRED1, NF1, PTEN, PDCD4, SPRY1, GRB2, EGFR (PMC5984665 F1)
GAN, MAVS, PINK1, NLRP3, MLKL, FOXO3, LRRC2 (PMC7501977 F1)
CPE, PAM, ATP7B, ATP7A, ATOX1 (PMC3732055 F1)
TGFB1, SMAD3, SMAD2, CDH2, CDH1 (PMC7313447 F7)
SLK, CCL24, CD163, SIGLEC15, MAK, SIGLECE, SIGLEC9, CXCL5 (PMC7922062 F3)

Collection: PFOCR Pathways 2023
